GO term: bipolar cell growth
Species: Candida dubliniensis CD36
Database: Gene Ontology annotations
Description: The process in which a cell irreversibly increases in size along one axis through simultaneous polarized growth from opposite ends of a cell, resulting in morphogenesis of the cell.
Identifier: GO:0042815
Parent terms: is a unidimensional cell growth
Aspect: biological process
Evidence codes: IEA electronic annotation

Genes annotated directly (1):
- ACF2 (Acf2p): acts upstream of or within, IEA
